Phenotype: resistance to chemicals: decreased (resveratrol)
Species: Saccharomyces cerevisiae S288C
Database: Saccharomyces Genome Database phenotype annotations
Parent terms: is a resistance to chemicals: decreased

Genes whose perturbation gives this phenotype (1):
- YAP1 (DNA-binding transcription factor YAP1): null, classical genetics PMID:22674736
